Organism: Gallus gallus
Source: miEAA, miRBase Seed family mature

microRNAs (1):
gga-miR-6622-3p

microRNA set: GUGGGGA
